# GTEx Muscle 20-29 vs 40-49

Organism: Homo sapiens
Source: Harmonizome dataset GTEx Tissue-Specific Aging Signatures
Set type: tissue sample
Association: gene-tissue sample associations by differential expression of gene across tissue samples
Measurement: gene expression by RNA-seq

aging signature described by "GTEx [Tissue] [Background Age] vs [Sample Age]" (Genotype Tissue Expression)

Increased expression (51):
- UNC13C (unc-13 homolog C)
- EPB41L3 (erythrocyte membrane protein band 4.1 like 3)
- EDA2R (ectodysplasin A2 receptor)
- PGR (progesterone receptor)
- PCDH9 (protocadherin 9)
- ARHGAP36 (Rho GTPase activating protein 36)
- NME9 (NME/NM23 family member 9)
- KCTD8 (potassium channel tetramerization domain containing 8)
- SLIT2 (slit guidance ligand 2)
- SKAP2 (src kinase associated phosphoprotein 2)
- GDNF (glial cell derived neurotrophic factor)
- CHAD (chondroadherin)
- MIR34AHG (MIR34A host gene)
- PCDH20 (protocadherin 20)
- SPATA18 (spermatogenesis associated 18)
- GREB1L (GREB1 like retinoic acid receptor coactivator)
- SACK1B (scaffolding CK1 anchoring protein B)
- LMO3 (LIM domain only 3)
- PCLO (piccolo presynaptic cytomatrix protein)
- CALML4 (calmodulin like 4)
- EFCAB7 (EF-hand calcium binding domain 7)
- CYP26B1 (cytochrome P450 family 26 subfamily B member 1)
- BNC2 (basonuclin zinc finger protein 2)
- HCN1 (hyperpolarization activated cyclic nucleotide gated potassium channel 1)
- RADX (RPA1 related single stranded DNA binding protein, X-linked)
- HTRA1 (HtrA serine peptidase 1)
- GPNMB (glycoprotein nmb)
- WDR91 (WD repeat domain 91)
- NR6A1 (nuclear receptor subfamily 6 group A member 1)
- FST (follistatin)
- CCN5 (cellular communication network factor 5)
- PNPLA3 (patatin like domain 3, 1-acylglycerol-3-phosphate O-acyltransferase)
- AKR1E2 (aldo-keto reductase family 1 member E2)
- FDXR (ferredoxin reductase)
- DNM1 (dynamin 1)
- MYO5C (myosin VC)
- POLN (DNA polymerase nu)
- FAM13A-AS1 (FAM13A antisense RNA 1)
- CIART (circadian associated repressor of transcription)
- PCNX2 (pecanex 2)
- CCDC171 (coiled-coil domain containing 171)
- WWC3 (WWC family member 3)
- MYH8 (myosin heavy chain 8)
- MFAP2 (microfibril associated protein 2)
- NOVA1 (NOVA alternative splicing regulator 1)
- ADGRB2 (adhesion G protein-coupled receptor B2)
- ACBD4 (acyl-CoA binding domain containing 4)
- CDK14 (cyclin dependent kinase 14)
- C2 (complement C2)
- NHLRC2 (NHL repeat containing 2)
- CTSK (cathepsin K)

Decreased expression (39):
FAM171A1 MTRF1L CLIC6 DMRT2 SLC25A51 ITGA8 TBKBP1 SPIRE1 ELOA PTPN3 ANKRD33B CRLS1 KIF25 MTIF2 DENND5A A1BG RNF10 SLC25A15 FBXO45 GNPNAT1 RHOD DNAJC7 LSM1 DCUN1D5 ALKBH8
METTL9 CENPV ZDHHC4 BLTP2 ZNF622 OPRD1 ZNF816 SMIM20 EIF3J RTCA WSB2 TUBA1C SERBP1 HACD1
